Relations of Homo sapiens NECAB3 in MSigDB transcription factor motif sets, through Pathway Commons

NECAB3 has its expression controlled by AR; FOXF2; FOXJ1; FOXJ2; JUN; MAFG; MAZ; NFE2; NFE2L1; NFE2L2; NR3C1; ONECUT1; PAX4; PAX8; SPZ1.